Organism: Homo sapiens
Source: Harmonizome dataset HMDB Metabolites of Enzymes
Set type: metabolite
Association: protein-metabolite associations by manual literature curation
Measurement: association by literature curation

Genes (77):
ABCB4, APOA5, ARFGAP1, ATP10A, ATP10B, ATP10D, ATP11A, ATP11B, ATP11C, ATP8A1, ATP8A2, ATP8B1, ATP8B2, ATP8B3, ATP8B4, ATP9A, BDH1, CEPT1, CHKA, CHPT1, CLC, LCAT, LPCAT1, LPCAT2, LPCAT3,
LRAT, LYPLA1, LYPLA2, MOGAT2, PCTP, PCYT1A, PCYT1B, PEBP1, PEBP4, PEMT, PITPNA, PITPNB, PITPNM1, PITPNM2, PITPNM3, PLA2G10, PLA2G12A, PLA2G12B, PLA2G15, PLA2G1B, PLA2G2A, PLA2G2C, PLA2G2D, PLA2G2E, PLA2G2F,
PLA2G3, PLA2G4A, PLA2G4B, PLA2G4C, PLA2G4D, PLA2G4E, PLA2G4F, PLA2G5, PLA2G6, PLB1, PLCD3, PLD1, PLD2, PLD3, PLD4, PLD6, PLSCR1, PLSCR2, PLSCR3, PLSCR4, PLSCR5, PLTP, PNPLA6, PTDSS1, SCGB1A1,
SGMS1, SGMS2

Gene set: PC(18:1(11Z)/20:3(5Z,8Z,11Z))
Link: http://www.hmdb.ca/metabolites/HMDB08079
